FOXD4L4 (forkhead box D4 like 4)
Homo sapiens, ChEA3 tissue library, hematopoietic

Content: genes co-expressed with the factor in samples of this tissue

Co-expressed genes (300):
UBTFL2, RP11-47G4.1, CTA-85E5.7, RP11-358N4.5, RP11-529A4.9, RP11-529P9.1, RP1-85D24.4, RP11-983C2.1, RP11-646E18.3, CTD-3020H12.3, F11, RP11-424I3.1, PGBD4P2, OR7E97P, HPRT1P3, OR4D6, MKRN6P, IL25, RP11-164A6.1, PHB2P1, TRAV11, IFNL4P1, RHBDL2, AC005176.3, RP3-407E4.3,
AL050303.11, SNURFL, IFNL3, CKBP1, SLCO1B1, OR4A9P, FMO2, PPP1R26P2, KDELR3, RP11-69H7.4, AC016908.1, SSU72L2, CTD-2144E22.11, CLEC4GP1, SNX33P1, IFNL4, MTND1P30, OR4Q3, RP11-339A11.1, MTATP6P17, OR11H5P, OR7E22P, FAM166AP6, POU4F3, OR6Y1,
RIMS1, RP5-1136G13.1, OOEP, CASP8, RP11-510P12.1, RP11-530I17.2, AC112229.6, RP11-640M9.4, RP11-91K8.4, RP1-69B13.2, ZBTB46, SLC22A2, MAS1LP2, RP11-692E14.1, RCC2P8, RP11-50I19.1, RP11-46D6.4, RP11-109E12.4, OR11H6, ZNF26, BMP6P1, H3P26, VN1R3, BNIP3P4, ACTN4P2,
SPANXN5, IGLV3-4, ELK2AP, AC004870.5, MAPKAPK5P1, RP11-677O4.4, IGLCOR22-2, HNRNPABP1, PCMTD1P1, KRT18P11, RFX1, CNOT7P2, OR4F16, OR4F29, CTC1, SNX18P14, MTCO1P54, HINT3, RP11-768G3.1, CTB-60B18.22, KCNK16, WFDC5, POU5F2, ACTR3BP3, RP11-702C7.2,
OPN1MW3, RAC1P9, GSTA5, PEX11A, GTF2H2B, CDC14C, INHBC, CYP2G2P, AC130709.1, ASS1P5, HES7, RP11-451H23.2, AC064850.4, TRIM49D2, EXOC7P1, MEIOSIN, AKAP4, KRT32, RPL12P23, USP12PX, IGFL3, RP11-707M1.1, RP11-68E19.1, IGBP1P4, RP4-799P18.5,
RPL12P34, RP11-713P14.1, AC002519.6, RP11-478B9.3, CTB-52I2.4, MOG, AC073150.6, DUX4L45, RGS8, INTS6P1, COMMD4, RP4-725K1.1, CEACAM18, RAD9B, RP11-578F21.3, RNASEH1P1, CTBP2P7, SNRPGP2, RP11-500M8.6, PGLYRP2, CTF2P, AC006326.3, GRID2IP, ARL6IP1P2, CETN1,
RP11-748H22.1, C1DP3, CTB-54O9.9, POLE2, TRIM60, NIFKP1, RP11-81M19.1, LARGE1, TUBA3C, CTC-534B23.1, NEFHP1, OR51A5P, AL360294.1, NEO1, ALOX12P1, ZNF280A, AC010980.2, EIF3EP2, HMGB4, RP13-582O9.6, CH507-210P18.3, CACNA1E, TMEM107, EMX2, MTND6P16,
RP11-69H7.2, IFNL2, RTL3, CCDC122, ZNF324B, LA16C-60G3.7, UBTFL9, CTD-2619J13.1, SFTPC, IHH, PPM1N, CFAP157, SYNPR, SLC25A48, SDHCP4, GSTA2, FXYD6P2, RP5-874C20.7, ZNF75A, GBP1P1, GFY, OR11I1P, GTSE1, SOX8, RBFOX1,
KLF14, TAGLN2P1, UBTFL11, EFR3B, PCDH17, ADAMTS18, NTMT2, AC008265.2, GTF2A1L, GTF2IP7, LMO3, RP11-440D17.2, AC024067.1, SLC16A11, RP5-875O13.6, HMGN1P14, RPS3AP46, RP11-534P19.1, TMC5, RP11-9E13.4, NF1P8, GAPDHP51, PATE4, PES1P1, DHRS7,
ANHX, GATA5, KLHL25, RP11-471B18.1, IMMTP1, H6PD, PGBD4, PRDM5, SOWAHB, RP11-707G14.8, KNG1, KLLN, CELF5, GRIA4, HBZP1, SPRED3, RP11-320A16.1, KLHDC4, GCM1, TIAM1, DRD5P1, ST13P2, RP11-1223D19.5, SCUBE1, BATF2,
TEX38, VN2R17P, ZNF66, RP11-438L7.3, ADGRE1, SDC3, ELAVL3, SFI1, H2AC25, SAMD13, FGF18, SCAND3, SLC2A3P4, MTHFD2P1, TOPORSLP, CA15P1, RP11-529J17.1, ERICH5, RP11-166N6.3, OXCT2, ADRB1, AADACL3, H3C9P, KLHL4, PCMTD1P2,
AC091493.1, FAM114A1, KRTAP5-5, CTD-2114J12.1, TIGD1, AC000095.9, CENPVL1, RP11-141O19.1, RBP3, CCDC159, SLC39A3, NKAPL, MTND2P12, CELF4, RP11-597A11.4, GS1-115G20.2, KRTAP5-7, GPR137C, ABC13-47488600E17.1, RPL3P8, RP11-436M15.1, TFAP2C, PTAFR, SIAE, FARSBP1
